cellular response to corticotropin-releasing hormone stimulus
Sus scrofa, Gene Ontology annotations

Any process that results in a change in state or activity of a cell (in terms of movement, secretion, enzyme production, gene expression, etc.) as a result of a corticotropin-releasing hormone stimulus. Corticotropin-releasing hormone is a peptide hormone involved in the stress response.

Identifier: GO:0071376
Synonyms: cellular response to corticoliberin stimulus; cellular response to corticotropin-releasing factor stimulus; cellular response to CRF stimulus; cellular response to CRH stimulus
Parent terms: is a response to corticotropin-releasing hormone; is a cellular response to peptide hormone stimulus
Aspect: biological process
Evidence codes: IBA biological aspect of ancestor; IEA electronic annotation

Genes annotated directly (5):
- NR4A2 (nuclear receptor subfamily 4 group A member 2): involved in, IBA; IEA
- CRHR1 (corticotropin releasing hormone receptor 1): involved in, IEA
- RARB (retinoic acid receptor beta): involved in, IBA
- NR4A1 (nuclear receptor subfamily 4, group A, member 1): involved in, IBA
- RARG (retinoic acid receptor gamma): involved in, IBA
